Organism: Mus musculus
Source: Enrichr library MGI Mammalian Phenotype 2017
Set type: genes associated with a phenotype

Genes (47):
- Gnptab (N-acetylglucosamine-1-phosphate transferase, alpha and beta subunits)
- Wdr37 (WD repeat domain 37)
- Trp53 (transformation related protein 53)
- Ropn1l (ropporin 1-like)
- Stac3 (SH3 and cysteine rich domain 3)
- Dym (dymeclin)
- Cask (calcium/calmodulin dependent serine protein kinase)
- Pabpc4 (poly(A) binding protein, cytoplasmic 4)
- Dchs1 (dachsous cadherin related 1)
- Hspg2 (perlecan (heparan sulfate proteoglycan 2))
- Gli2 (GLI-Kruppel family member GLI2)
- Lrp4 (low density lipoprotein receptor-related protein 4)
- Nell1 (NEL-like 1)
- Cacnb1 (calcium channel, voltage-dependent, beta 1 subunit)
- Tbx15 (T-box 15)
- Sms (spermine synthase)
- Nr6a1 (nuclear receptor subfamily 6, group A, member 1)
- Uchl1 (ubiquitin carboxy-terminal hydrolase L1)
- Hoxb (homeobox B cluster)
- Smarcad1 (SNF2 related chromatin remodeling ATPase with DExD box 1)
- Pdgfra (platelet derived growth factor receptor, alpha polypeptide)
- Tcf15 (transcription factor 15)
- Top2b (topoisomerase (DNA) II beta)
- Gli3 (GLI-Kruppel family member GLI3)
- Slc20a2 (solute carrier family 20, member 2)
- Fgfr3 (fibroblast growth factor receptor 3)
- Itgb1 (integrin beta 1 (fibronectin receptor beta))
- Mbtd1 (mbt domain containing 1)
- Mllt3 (myeloid/lymphoid or mixed-lineage leukemia; translocated to, 3)
- Psip1 (PC4 and SFRS1 interacting protein 1)
- HLA-DRB5
- Dnase1l2 (deoxyribonuclease 1-like 2)
- Fstl1 (follistatin-like 1)
- Kat14 (lysine acetyltransferase 14)
- Musk (muscle, skeletal, receptor tyrosine kinase)
- Ryr1 (ryanodine receptor 1, skeletal muscle)
- Cacna1s (calcium channel, voltage-dependent, L type, alpha 1S subunit)
- Smn1 (survival motor neuron 1)
- Nfix (nuclear factor I/X)
- Sfn (stratifin)
- Ski (ski proto-oncogene)
- Nsun2 (NOL1/NOP2/Sun domain family member 2)
- Loxl3 (lysyl oxidase-like 3)
- Wdr19 (WD repeat domain 19)
- Tram2 (translocating chain-associating membrane protein 2)
- Barx2 (BarH-like homeobox 2)
- Psen1 (presenilin 1)

Set: MP:0004174 abnormal spine curvature
